Relations of Homo sapiens NEUROD2 in curated interaction databases, through Pathway Commons

NEUROD2 interacts with ERG (IntAct) [PMID 35914814]; FMR1 (IntAct) [PMID 31413325]; GRSF1 (BioGRID) [PMID 32645484]; HUNK (IntAct) [PMID 35914814]; KRT8 (IntAct/BioGRID) [PMID 30021884]; PKN1 (BioGRID/HPRD) [PMID 10640683]; RCAN1 (IntAct) [PMID 35914814]; RNF123 (BioGRID) [PMID 29676528]; TIAM1 (IntAct) [PMID 35914814]; TK1 (IntAct/BioGRID) [PMID 21900206]; UBASH3A (IntAct) [PMID 35914814].